# bcan

Organism: Homo sapiens
Source: Harmonizome dataset GeneRIF Biological Term Annotations
Set type: biological term
Association: gene-biological term associations from literature-supported statements describing functions of genes
Measurement: association by literature curation

brevican. This gene encodes a member of the lectican family of chondroitin sulfate proteoglycans that is specifically expressed in the central nervous system. This protein is developmentally regulated and may function in the formation of the brain extracellular matrix. This protein is highly expressed in gliomas and may promote the growth and cell motility of brain tumor cells. Alternate splicing results in multiple transcript variants. [provided by RefSeq, Sep 2011] (NCBI Entrez Gene Database, 63827)

Genes (8):
BCAN, HOXD1, KCTD8, KLF11, NXPH1, POU4F1, SIM1, TCF7L1
